Transcription factor: MYB119 (AT5G58850) (part 2 of 2)
Species: Arabidopsis thaliana
Database: AGRIS AtRegNet

DAP-seq targets, PMID 27203113, continued:
AT4G22545, AT4G22580, AT4G22592, AT4G22610, AT4G22666, AT4G22720, AT4G22770, AT4G22790, AT4G22820, AT4G22860, AT4G22940, AT4G22960, AT4G23030, AT4G23103, AT4G23364, AT4G23420, AT4G23440, AT4G23500, AT4G23520, AT4G23530, AT4G23540, AT4G23580, AT4G23635, AT4G23670, AT4G23680,
AT4G23820, AT4G23882, AT4G24050, AT4G24070, AT4G24130, AT4G24265, AT4G24480, AT4G24590, AT4G24790, AT4G24820, AT4G24830, AT4G24840, AT4G25330, AT4G25980, AT4G26005, AT4G26120, AT4G26190, AT4G26450, AT4G26540, AT4G26660, AT4G26670, AT4G26790, AT4G26965, AT4G27250, AT4G27585,
AT4G27640, AT4G27700, AT4G27810, AT4G27880, AT4G27900, AT4G28080, AT4G28230, AT4G28405, AT4G28550, AT4G28564, AT4G28652, AT4G28780, AT4G28790, AT4G28840, AT4G28990, AT4G29033, AT4G29103, AT4G29250, AT4G29276, AT4G29310, AT4G29390, AT4G29440, AT4G29590, AT4G29700, AT4G29930,
AT4G29990, AT4G30040, AT4G30060, AT4G30090, AT4G30170, AT4G30240, AT4G30250, AT4G30310, AT4G30350, AT4G30500, AT4G30790, AT4G30872, AT4G30970, AT4G30993, AT4G31330, AT4G31570, AT4G31615, AT4G31680, AT4G31790, AT4G31875, AT4G31895, AT4G32090, AT4G32330, AT4G32480, AT4G32560,
AT4G32670, AT4G32860, AT4G32870, AT4G33070, AT4G33080, AT4G33160, AT4G33390, AT4G33500, AT4G33625, AT4G33666, AT4G33730, AT4G33970, AT4G34090, AT4G34290, AT4G34320, AT4G34450, AT4G34480, AT4G34588, AT4G34760, AT4G34810, AT4G34950, AT4G34960, AT4G35025, AT4G35070, AT4G35080,
AT4G35130, AT4G35240, AT4G35320, AT4G35500, AT4G35510, AT4G35730, AT4G35750, AT4G36010, AT4G36080, AT4G36150, AT4G36370, AT4G36500, AT4G36515, AT4G36520, AT4G36560, AT4G36610, AT4G36640, AT4G36790, AT4G36791, AT4G36820, AT4G36860, AT4G36925, AT4G36945, AT4G37022, AT4G37175,
AT4G37210, AT4G37240, AT4G37250, AT4G37380, AT4G37440, AT4G37445, AT4G37710, AT4G37880, AT4G37895, AT4G38050, AT4G38070, AT4G38080, AT4G38140, AT4G38200, AT4G38340, AT4G38480, AT4G38640, AT4G38660, AT4G38670, AT4G38690, AT4G38940, AT4G39020, AT4G39060, AT4G39170, AT4G39320,
AT4G39420, AT4G39610, AT4G39670, AT4G39753, AT4G39790, AT4G39830, AT4G39860, AT4G40042, AT5G01030, AT5G01090, AT5G01130, AT5G01210, AT5G01215, AT5G01230, AT5G01320, AT5G01380, AT5G01420, AT5G01732, AT5G01780, AT5G01800, AT5G01860, AT5G02420, AT5G02530, AT5G02550, AT5G02570,
AT5G02580, AT5G02690, AT5G02730, AT5G02740, AT5G02760, AT5G02950, AT5G03100, AT5G03110, AT5G03130, AT5G03220, AT5G03250, AT5G03330, AT5G03370, AT5G03380, AT5G03600, AT5G03620, AT5G03820, AT5G03858, AT5G03870, AT5G03880, AT5G04000, AT5G04020, AT5G04045, AT5G04160, AT5G04170,
AT5G04238, AT5G04350, AT5G04386, AT5G04500, AT5G04690, AT5G04760, AT5G04780, AT5G04830, AT5G05180, AT5G05250, AT5G05330, AT5G05350, AT5G05570, AT5G05598, AT5G05600, AT5G05790, AT5G05800, AT5G05820, AT5G06130, AT5G06220, AT5G06270, AT5G06280, AT5G06380, AT5G06610, AT5G06730,
AT5G06990, AT5G07020, AT5G07152, AT5G07160, AT5G07260, AT5G07310, AT5G07410, AT5G07420, AT5G07430, AT5G07490, AT5G07505, AT5G07640, AT5G07980, AT5G08230, AT5G08440, AT5G08500, AT5G08750, AT5G09280, AT5G09443, AT5G09560, AT5G09755, AT5G09760, AT5G09800, AT5G09890, AT5G10020,
AT5G10120, AT5G10200, AT5G10235, AT5G10278, AT5G10410, AT5G10540, AT5G10580, AT5G10590, AT5G10960, AT5G10980, AT5G10990, AT5G11000, AT5G11010, AT5G11090, AT5G11410, AT5G11420, AT5G11550, AT5G11600, AT5G11620, AT5G11750, AT5G11880, AT5G11910, AT5G11930, AT5G11960, AT5G11970,
AT5G12000, AT5G12050, AT5G12060, AT5G12070, AT5G12110, AT5G12850, AT5G12880, AT5G12930, AT5G13100, AT5G13181, AT5G13380, AT5G13410, AT5G13600, AT5G13810, AT5G13920, AT5G14230, AT5G14330, AT5G14370, AT5G14440, AT5G14480, AT5G14560, AT5G14680, AT5G14690, AT5G14700, AT5G14720,
AT5G14730, AT5G14850, AT5G14860, AT5G14890, AT5G14970, AT5G14990, AT5G15030, AT5G15140, AT5G15320, AT5G15360, AT5G15400, AT5G15610, AT5G16200, AT5G16220, AT5G16230, AT5G16250, AT5G16470, AT5G16640, AT5G16650, AT5G16740, AT5G17000, AT5G17090, AT5G17100, AT5G17280, AT5G17380,
AT5G17500, AT5G17560, AT5G17570, AT5G17680, AT5G17795, AT5G17820, AT5G17850, AT5G17980, AT5G18260, AT5G18310, AT5G18320, AT5G18390, AT5G18430, AT5G18460, AT5G18540, AT5G18600, AT5G18730, AT5G18940, AT5G18990, AT5G19090, AT5G19095, AT5G19120, AT5G19130, AT5G19190, AT5G19257,
AT5G19270, AT5G19480, AT5G19510, AT5G19570, AT5G19880, AT5G20030, AT5G20050, AT5G20160, AT5G20260, AT5G20740, AT5G20790, AT5G20860, AT5G20870, AT5G20950, AT5G21050, AT5G21060, AT5G21105, AT5G21110, AT5G21130, AT5G21535, AT5G21950, AT5G22050, AT5G22070, AT5G22080, AT5G22180,
AT5G22310, AT5G22600, AT5G22870, AT5G22930, AT5G23027, AT5G23160, AT5G23170, AT5G23212, AT5G23360, AT5G23390, AT5G23430, AT5G23750, AT5G24050, AT5G24080, AT5G24165, AT5G24210, AT5G24220, AT5G24230, AT5G24313, AT5G24316, AT5G24318, AT5G24352, AT5G24390, AT5G24450, AT5G24570,
AT5G24735, AT5G24790, AT5G24820, AT5G24870, AT5G24890, AT5G24940, AT5G25100, AT5G25102, AT5G25200, AT5G25230, AT5G25280, AT5G25300, AT5G25400, AT5G25422, AT5G25451, AT5G25475, AT5G25490, AT5G25550, AT5G25560, AT5G25570, AT5G25590, AT5G25757, AT5G25790, AT5G25820, AT5G25860,
AT5G25990, AT5G26015, AT5G26050, AT5G26060, AT5G26090, AT5G26190, AT5G26330, AT5G26600, AT5G26717, AT5G26990, AT5G27280, AT5G27290, AT5G27330, AT5G27370, AT5G27390, AT5G27550, AT5G27560, AT5G27650, AT5G27690, AT5G27700, AT5G27715, AT5G27902, AT5G27930, AT5G28000, AT5G28040,
AT5G28050, AT5G28140, AT5G28141, AT5G28200, AT5G28235, AT5G28237, AT5G28280, AT5G28287, AT5G28410, AT5G28491, AT5G28523, AT5G28642, AT5G28673, AT5G28700, AT5G28894, AT5G28910, AT5G28996, AT5G29975, AT5G30060, AT5G30490, AT5G30584, AT5G31770, AT5G31804, AT5G33175, AT5G33406,
AT5G34960, AT5G35110, AT5G35605, AT5G35914, AT5G35940, AT5G36210, AT5G36240, AT5G36270, AT5G36903, AT5G37010, AT5G37030, AT5G37160, AT5G37220, AT5G37240, AT5G37250, AT5G37310, AT5G37460, AT5G37690, AT5G37790, AT5G37795, AT5G37840, AT5G38040, AT5G38160, AT5G38170, AT5G38200,
AT5G38240, AT5G38270, AT5G38300, AT5G38344, AT5G38350, AT5G38360, AT5G38396, AT5G38400, AT5G38550, AT5G38570, AT5G38610, AT5G38700, AT5G38710, AT5G38975, AT5G38990, AT5G39000, AT5G39095, AT5G39450, AT5G39460, AT5G39520, AT5G39535, AT5G39540, AT5G39940, AT5G39960, AT5G40275,
AT5G40460, AT5G40470, AT5G40690, AT5G40700, AT5G40880, AT5G41100, AT5G41110, AT5G41140, AT5G41350, AT5G41401, AT5G41420, AT5G41450, AT5G41460, AT5G41490, AT5G41670, AT5G41761, AT5G41860, AT5G41900, AT5G41950, AT5G42200, AT5G42220, AT5G42280, AT5G42420, AT5G42430, AT5G42445,
AT5G42500, AT5G42560, AT5G42640, AT5G42690, AT5G42760, AT5G42860, AT5G43020, AT5G43211, AT5G43390, AT5G43530, AT5G43550, AT5G43570, AT5G43620, AT5G43640, AT5G43660, AT5G43830, AT5G43870, AT5G44040, AT5G44220, AT5G44345, AT5G44360, AT5G44410, AT5G44470, AT5G44572, AT5G44574,
AT5G44760, AT5G44990, AT5G45200, AT5G45210, AT5G45276, AT5G45350, AT5G45410, AT5G45469, AT5G45530, AT5G45630, AT5G45640, AT5G45650, AT5G45700, AT5G45910, AT5G46020, AT5G46060, AT5G46080, AT5G46090, AT5G46100, AT5G46115, AT5G46220, AT5G46270, AT5G46560, AT5G46595, AT5G46610,
AT5G46670, AT5G46870, AT5G46874, AT5G46940, AT5G47020, AT5G47060, AT5G47160, AT5G47180, AT5G47229, AT5G47250, AT5G47310, AT5G47380, AT5G47420, AT5G47440, AT5G47550, AT5G47570, AT5G48110, AT5G48240, AT5G48270, AT5G48460, AT5G48480, AT5G48510, AT5G48560, AT5G48990, AT5G49015,
AT5G49040, AT5G49215, AT5G49220, AT5G49370, AT5G49380, AT5G49410, AT5G49540, AT5G49665, AT5G49790, AT5G49850, AT5G49900, AT5G49950, AT5G50090, AT5G50100, AT5G50170, AT5G50180, AT5G50290, AT5G50335, AT5G50360, AT5G50450, AT5G50760, AT5G50805, AT5G50860, AT5G50890, AT5G51055,
AT5G51140, AT5G51180, AT5G51260, AT5G51490, AT5G51500, AT5G51590, AT5G51770, AT5G51900, AT5G52020, AT5G52055, AT5G52130, AT5G52150, AT5G52220, AT5G52355, AT5G52500, AT5G52540, AT5G52660, AT5G52670, AT5G52680, AT5G52750, AT5G52800, AT5G52890, AT5G53100, AT5G53110, AT5G53260,
AT5G53270, AT5G53310, AT5G53486, AT5G53710, AT5G53815, AT5G53830, AT5G53940, AT5G54062, AT5G54067, AT5G54130, AT5G54145, AT5G54360, AT5G54400, AT5G54520, AT5G54530, AT5G54540, AT5G54585, AT5G54620, AT5G54820, AT5G54990, AT5G55050, AT5G55055, AT5G55180, AT5G55360, AT5G55410,
AT5G55520, AT5G55550, AT5G55560, AT5G55780, AT5G55830, AT5G55893, AT5G56040, AT5G56075, AT5G56120, AT5G56160, AT5G56260, AT5G56400, AT5G56480, AT5G56520, AT5G56560, AT5G56890, AT5G56960, AT5G57010, AT5G57070, AT5G57123, AT5G57181, AT5G57345, AT5G57480, AT5G57535, AT5G57710,
AT5G57790, AT5G58030, AT5G58400, AT5G59070, AT5G59080, AT5G59190, AT5G59270, AT5G59360, AT5G59700, AT5G59790, AT5G59950, AT5G59970, AT5G59990, AT5G60000, AT5G60070, AT5G60080, AT5G60130, AT5G60250, AT5G60330, AT5G60380, AT5G60530, AT5G60553, AT5G60610, AT5G60700, AT5G60710,
AT5G60760, AT5G60800, AT5G60930, AT5G61180, AT5G61260, AT5G61490, AT5G61570, AT5G61620, AT5G61720, AT5G61997, AT5G62065, AT5G62130, AT5G62150, AT5G62290, AT5G62370, AT5G62570, AT5G62580, AT5G62770, AT5G62820, AT5G62960, AT5G63070, AT5G63130, AT5G63145, AT5G63170, AT5G63180,
AT5G63240, AT5G63350, AT5G63490, AT5G63520, AT5G64100, AT5G64110, AT5G64230, AT5G64380, AT5G64401, AT5G64540, AT5G64541, AT5G64550, AT5G64552, AT5G64600, AT5G64730, AT5G64850, AT5G65100, AT5G65166, AT5G65170, AT5G65180, AT5G65250, AT5G65300, AT5G65575, AT5G65580, AT5G65600,
AT5G65609, AT5G65685, AT5G65860, AT5G65900, AT5G66070, AT5G66120, AT5G66340, AT5G66390, AT5G66420, AT5G66455, AT5G66550, AT5G66607, AT5G66650, AT5G66670, AT5G66770, AT5G66790, AT5G66815, AT5G66890, AT5G66950, AT5G67090, AT5G67200, AT5G67265, AT5G67350, AT5G67410, AT5G67430,
AT5G67550, AT5MAT, ATAF2, ATC, AtCaN2, ATCHX13, ATCHX5, ATCHX7, ATCRT1, ATCS, ATCSLA09, ATCSLA15, ATE2F2, ATG12A, ATG2, ATG8H, ATGA2OX1, ATH13, ATHXK4, ATK2, ATL2, ATL4, ATL5, ATL63, ATL8,
ATM, ATM1, ATMDAR2, ATML1, ATN, ATOBGM, ATOZI1, ATPC2, ATPMEPCRB, ATPMEPCRC, ATPMEPCRD, AtPOT1a, AtPOT1b, ATPXG2, ATRER1A, ATSAC1, ATSAC1B, ATSIK, ATSPO11-1, ATSYTF, ATX1, ATXRCC1, AUL1, AUR1, AUX1,
AVA-P4, AXR1, AXR3, AXS2, AZG1, AZG2, B160, BAG1, BAM1, BAP2, BARS1, BAS, BAS1, BAT1, BAT5, BBX26, BBX29, BCAT-1, BCAT3, BCB, BCDH BETA1, BEH2, BEL1, BEN1, BETA-VPE,
BFN1, BG1, BGAL1, BGAL12, BGAL16, BGAL3, BGAL8, BGLU15, BGLU18, BGLU19, BGLU27, BGLU28, BGLU29, BGLU35, BGLU36, BGLU42, BGLU43, BGLU45, BGLU9, bHLH071, BIK1, BIN2, BIN4, BLH1, BLH3,
BME3, BOA, BON3, BOP2, BOR1, BPC5, BPEp, BPM2, BPS1, BRD4, BRG2, BRG3, BRX-LIKE3, BRXL4, BSK6, BST1, BSU1, BT2, BT4, BTI2, BTI3, BUD2, BXL1, BZIP25, bZIP44,
BZIP49, BZIP9, BZO2H1, BZO2H3, C/VIF2, CAB2, CAD5, CAF1b, CALS1, CAMBP25, CAT2, CAT3, CAT6, CAT7, CAX1, CAX3, CAX6, CAX7, CB5-E, CBL5, CBL7, CBP20, CBP60G, CCD7, CCD8,
CcdA, CCR1, CCR3, CDA1, CDC20.1, CDC20.2, CDEF1, CDKB1;2, CDT1B, CEL2, CENP-C, CER3, CES, CESA10, CGA1, CHIL, CHR11, CHR38, CHR5, CHX17, CHX20, CHX23, CHX25, chx28, CHX3,
CHX9, CIA2, CID10, CID4, CID9, CINV1, CINV2, CIPK1, CIPK12, CIPK13, CIPK15, CIPK17, CIPK18, CIPK22, CIPK23, CIPK25, CIPK3, CIPK4, CIPK5, CIPK7, CIPK9, CK1, CKB1, CKX2, CKX3,
CKX4, CKX5, CKX7, CLE1, CLE10, CLE2, CLE26, CLE27, CLE4, CLE5, CLE9, CLL2, CLO4, CLV1, CLV3, CM1, CM3, CML38, CML42, CMPG2, CNGC10, CNGC13, CNGC15, CNGC3, CNGC7,
CNX1, COAD, COBL10, COBL11, COBL2, COL4, COPT3, COR15B, CORI3, CP1, CP31B, CP5, CPK16, CPK18, CPK20, CPK32, CPK4, CPL1, CPL3, CPL5, CPN20, CPT, CRD1, CRF1, CRF10,
CRF2, CRF4, CRF6, CRH1, CRK, CRK24, CRK3, CRK31, CRK32, CRK38, CRK4, CRK42, CRLK1, CRT1a, CRT1b, CRTISO, CSA1, CSDP1, CSK, CSLB04, CSLC04, CSLD5, CSLE1, CSN5A, CSN5B,
CSN6A, CSP3, CSR1, CSY2, CTL2, CuAO1, CUC2, CUL3B, CVL1, CVP2, CWINV2, CWINV5, CXE18, CYCA1;2, CYCA2;1, CYCA2;4, CYCB1;5, CYCB2;3, CYCD3;3, CYCD5;1, CYCD6;1, cycp3;1, CYCP4;3, CYP38, CYP702A1,
CYP702A2, CYP702A3, CYP705A12, CYP705A24, CYP705A9, CYP706A5, CYP707A1, CYP707A2, CYP708A3, CYP709B2, CYP71, CYP710A2, CYP711A1, CYP714A1, CYP714A2, CYP716A2, CYP718, CYP71A16, CYP71A18, CYP71A24, CYP71A27, CYP71B10, CYP71B14, CYP71B20, CYP71B21,
CYP71B33, CYP71B34, CYP72A9, CYP72C1, CYP735A1, CYP76C3, CYP76G1, CYP77A9, CYP78A5, CYP78A6, CYP78A7, CYP78A9, CYP79B2, CYP79C1, CYP81D4, CYP81D6, CYP81D7, CYP81F3, CYP81K2, CYP82C3, CYP86A1, CYP86A8, CYP86C1, CYP86C3, CYP88A3,
CYP89A2, CYP94C1, CYP94D1, CYP94D2, CYP96A15, CYP96A3, CYT1, DABB1, DAF1, DAN1, DAU1, DAU2, DAW1, DAZ1, DAZ2, DAZ3, DCL4, DCP5-L, DD18, DD46, DDB1B, DDL, DEAR3, DEG12, DEG3,
DEG9, DELTA-OAT, DELTA-VPE, DES1, DET2, DFB, DFR, DGAT2, DGAT3, DGL, DGL1, DI21, DIN10, DIN9, DIR5, DJ1C, DL1B, DML2, DMP7, DOF4.4, DOF6, DOT5, DPMS3, DREB26, DRNL,
DRP5A, DTX35, DUR, DWF4, E13L3, E2F1, E2F3, EARLI1, EB1a, EB1B, EB1C, EBP, ECA2, ECHIA, ECIP1, ECP63, ECT10, EDA12, EDA32, EDA36, EDA40, EDA5, EDA6, EDF3, EDL2,
EFE, EGL3, EHD1, EIF3C, EIN2, EIN4, EIR1, ELF4-L3, ELI3-1, ELIP1, ELO1, ELP, ELP1, EM1, EMB1080, EMB1135, emb1703, EMB1789, emb1967, EMB2261, EMB2271, EMB2279, EMB2369, emb2410, EMB2654,
emb2731, emb2739, emb2742, EMB2786, EMB2813, EMB3003, EMB3012, EMB3131, EMB93, EMB976, EMS1, ENODL1, ENODL10, ENODL11, ENODL12, ENODL13, ENODL14, ENODL15, ENODL19, ENODL22, ENODL3, ENODL4, ENODL9, ENT7, EPR1,
ERCC1, ERD10, ERD14, ERF10, ERF11, ERF14, ERF15, ERF38, ERF5, ERF7, ERF8, ERG28, ERL2, ESB1, ESC, ESL1, ESP, ETG1, ETP1, EXGT-A3, EXL2, EXL4, EXO, EXO70A3, EXO70B2,
EXO70C1, EXO70D3, EXO70F1, EXO70G1, EXO70H3, EXO70H7, EXP3, EXPA1, EXPA10, EXPA12, EXPA14, EXPA17, EXPA4, EXPA6, EXPB2, EXPB3, EXPB5, EXT13, EXT4, F3H, F8H, FAD2, FAD3, FAD6, FAF3,
FAH1, FAO3, FAR5, FAR8, FATB, FBP7, FBS4, FDH, FED A, FEZ, FH4, FIB, FIB2, FIE, FIP1, FIP1[V], FIS2, FLA14, FLA16, FLA2, FLA3, FLDH, FLP, FLP1, FLS3,
FMA, FMO, FMO GS-OX1, FMO GS-OX4, FOLT1, FOP1, FP3, FRA8, FRD3, FRL2, FRO1, FRU, FRUCT5, FSD1, ftsh3, ftsh7, FU, FUS3, FUT5, FWA, FY, FZR2, G18E, G3Pp1, G4,
GA1, GA20OX3, GA20OX5, GA2OX5, GA2OX6, GA2OX7, GA3OX2, GAD, GAD3, GAE6, GAF1, GALS2, GALT1, GAMMA-ADAPTIN 1, GAMMA-TIP, GAMT2, GASA1, GASA2, GATA13, GATA15, GATA19, GATA4, GATA5, GATA6, GATA7,
GATA9, GATL10, GATL3, GATL6, GBF6, GCL1, GCN2, GCS1, GDH3, GDPD3, GDU3, GDU5, GEA6, GEX3, GGH1, GGPS2, GGPS4, GGT1, GGT2, GH3.1, GH3.9, GH9A1, GH9B15, GH9B18, GH9B8,
GH9C2, GLC, GLCAK, GlcNAc1pUT2, GLDH, GLDP2, GLIP2, GLIP5, GLK2, GLN1.3, GLR2.8, GLR3.3, GLR5, GLT1, GLTP1, GLTP3, GLX1, GLX2-1, GNL2, GolS10, GolS3, GolS4, GolS7, GPAT2, GPAT3,
GPAT5, GPAT6, GPAT7, GPAT8, GPDHp, GPP1, GPT2, GPX1, GRF4, GRF8, GRI, GRP14, GRP23, GRP2B, GSA1, GSK1, GSL1, GSO2, GSR2, GSTF3, GSTF6, GSTF7, GSTU12, GSTU18, GSTU5,
GT18, GT2, GTE7, GTE8, GTR1, GulLO2, GulLO3, GXM2, GXM3, GXMT1, GYRB2, HA1, HA2, HA4, HA5, HA8, HAC5, HAI1, HAI2, HAK5, HAM4, HAT14, HAT3, HAT9, HB-2,
HB-7, HB16, HB17, HB18, HB21, HB22, HB25, HB26, HB30, HB31, HB33, HB52, HBT, HCF153, HCF173, HD2B, HD2C, HDG1, HDG2, HDG3, HDG4, hemb2, HEME2, HERK1, HEXO3,
HIPP20, HIPP21, HIPP22, HIPP25, HIR1, HIS1-3, HKL1, HLL, HLS1, HMA2, HMA4, HMG1, HOS3-1, HOT5, HP6, HPT1, HPY2, HR1, HSFA6B, HSFA9, HSFB3, HSFB4, HSL2, HSP17.6II, Hsp70b,
Hsp81.4, Hsp89.1, HSPRO2, HTA2, HTA7, HTR11, HVA22B, HVA22E, HVA22G, HVA22H, HWI1, HYR1, IAA33, IAA34, IBH1, ICK1, ICK3, ICK5, ICK6, ICR1, ICS2, IDD2, IDH2, IGPD, ILL3,
ILL6, ILR3, IMB1, IMD1, IMK2, IMPA-1, IMPA-5, IMPA-8, IMPA-9, IMS2, IND, INDH, INT2, IPS1, IPT1, IPT7, IPT8, iqd15, IQD16, IQD22, IQD23, IQD25, IQD28, IQD30, Iqd4,
IQD7, IREG3, IRT1, IRT2, IRX1, IRX12, IRX14, IRX15-L, IRX3, IRX9-L, J20, J8, JAL31, JAZ5, JAZ8, JLO, JMJ14, JMJ18, JP630, JR1, KAB1, KAN, KAS III, KAT3, KCO5,
KCS1, KCS12, KCS13, KCS18, KCS3, KCS4, KEA2, KEA3, KEG, KICP-02, KLCR3, KMS1, KMS2, KNAT2, KNAT4, KNAT5, KNAT7, KPL, KRP2, KRP6, KT2/3, KT5, KTF1, KUP11, KUP6,
LAC1, LAC10, LAC11, LAC12, LAC14, LAC7, LACS3, LACS8, LATE, LAX3, LAZ1, LBD11, LBD18, LBD2, LBD20, LBD31, LBD40, LBD41, LBD42, LBD7, LCB1, LCD, LCR15, LCR31, LCR40,
LCR43, LCR47, LCR57, LCR69, LCR76, LCR81, LEA3, LEA7, LEC1, LEC2, LFY, LGT5, LHB1B1, LHCB2.1, LHCB4.3, LHT7, LIG1, LIG6, LIP1, LIP2, LOG3, LOX5, LOX6, LPAT2, LPP4,
LPPbeta, LPR1, LpxD2, LpxK, LQY1, LrgB, LRL1, LRL2, LRX1, LRX3, LSD1, LSH1, LSH2, LSH3, LSH6, LSU4, LTI65, LTPG2, LUL3, LUT1, LYK4, LYK5, M17, MAD2, MAF1,
MAKR2, MAM1, MAN1, MAP18, MAP1B, MAP65-1, MAP65-4, MAP65-9, MAP70-2, MAPKKK14, MAPKKK15, MAPKKK17, MAPKKK19, MAPKKK20, MAPKKK7, MBD5, MBP1, MBP2, MBR2, MC5, MCA2, MCCA, MCM4, MCM6, MCT1,
MDP40, MEA, MED31, MEE15, MEE20, MEE21, MEE23, MEE26, MEE39, MEE59, MEMB11, MES10, MES16, MES17, MES5, MES9, Mfl1, MFP2, MGH3, MGL, MIF1, MIF3, Mik, MIM, MIPS1,
MIPS2, MIPS3, MIR156g, MIR157b, MIR157c, MIR161, MIR164a, MIR165a, MIR165b, MIR166a, MIR166b, MIR167a, MIR169b, MIR169f, MIR169g, MIR171c, MIR173, MIR394a, MIR394b, MIR396b, MIR399c, MIR399e, MIR402, MIR404, MIR779,
MIR827, MIR831, MIR834, MIR839, MIR858a, MIR866, MIR869, MKK7, MKP1, MLO12, MLO14, MLO15, MLO9, MLP-300B, MLP328, MLP329, MMD1, MMZ3, MNP, MNS1, MOS2, MP, MPK11, MPK20, MPK6,
MRH1, MRH6, MRL1, MSL9, MSRB7, MSS3, MT1A, MTO1, MTPB1, MUG7, MUR3, MUS81, MYB10, MYB107, MYB108, MYB109, MYB116, MYB119, MYB13, MYB14, MYB17, MYB22, MYB25, MYB30, MYB31,
MYB34, MYB3R-5, MYB47, MYB49, MYB51, MYB52, MYB62, MYB64, MYB68, MYB7, MYB70, MYB73, MYB77, MYB84, MYB85, MYB86, MYB87, MYB90, MYB95, MYBC1, MYBL2, MYBR1, NAC001, NAC007, NAC045,
NAC047, NAC058, NAC062, NAC073, NAC074, NAC077, NAC080, NAC100, NAC105, NADK1, NAGS2, NAKR2, NAKR3, NANA, NAP, NAP1;2, NAP1;3, NAS1, NAS2, NAT8, NCED2, NCED3, NCED4, NCED5, NCED6,
NCED9, NdhU, NDPK2, NDR1, NEDD1, NEK4, NET2B, NET4A, NF-YA4, NF-YB6, NF-YB7, NF-YC10, NF-YC2, NF-YC5, NFS1, NFU1, NFU3, NFU5, NFXL1, NGA1, NGA3, NGA4, NHL2, NHL25, NIA1,
NIC3, NIH, NIMIN-2, NIP1;2, NIP2;1, NIP4;1, NIP5;1, NIT2, NLA, NLM1, NOI, NOL, NPC1, NPC4, NPG1, NPGR1, NPH4, NPQ7, NPY3, NPY5, NRAMP4, NRAMP5, NRP1, NRPA2, NRPB1,
NRPB12, NRPB4, NRPD1A, NRPD2B, NRPD7, NRT1.6, NRT1.7, NRT1.9, NRT1:2, NRT2.6, NRT2.7, NSH5, NSP4, NSP5, NST-K1, NTL8, NTMC2T6.1, NTRC, NUDT11, NUDT9, OBF5, OBP1, OBP2, OBP4, OFP1,
OFP12, OFP16, OFP8, OLEO3, OLEO4, OPS, OPT1, OPT2, OPT5, OPT8, ORC5, ORP1C, OSB3, OSM34, OTP43, OTP80, OVA6, OXA1, OZF1, P1R1, P4H13, P5CS1, P5CS2, PAB7, PAC1,
PAH2, PAL1, PAO3, PAO4, PAP1, PAP15, PAP16, PAP17, PAP2, PAP20, PAP3, PAP8, PAPP2C, PARVUS, PAT1, PBD1, pBRP2, PC1, PCK1, PCME, PD1, PDC2, PDCB4, PDCB5, PDE329,
PDF1.5, PDF2, PDF2.1, PDF2.5, PDIL1-2, PDIL2-3, PDIL5-2, PDK1, PDLP2, PDLP3, PDLP7, PDLP8, PDX1.1, PEI1, PEL3, PEPR1, PER4, PERK5, PERK9, PETE1, PEX5, PFA-DSP1, PFI, PFK7, PG1,
PG2, PGA4, PGDH, PGLCT, PGP1, PGR5, PGSIP1, PGSIP7, PHB2, PHB3, PHI-1, PHO2, PHOS32, Phox2, Phox4, PHT1;3, PHT1;9, PHT4;1, PHT4;6, PHYLLO, PI-4KBETA2, PI4K GAMMA 1, PID, PID2, PIL5,
PIN1, PIN3, PIN6, PIN7, PIP2B, PIP2E, PIP3, PIP5K2, PIP5K6, PIPK10, PIPK11, PIRL7, PIRL8, PKP-ALPHA, PKS4, PLC1, PLDALPHA1, PLDALPHA3, PLDDELTA, PLDGAMMA1, PLE, PLL1, PLL3, PLL4, PLP4,
PLP6, PLP8, PLP9, PLS, Plsp2A, PMAT2, PME1, PME2, PME38, PME5, PMEPCRA, PMEPCRF, PMH1, PMR6, PMT1, PMT2, PnsB4, PnsL2, PnsL3, POK, POLA2, POLGAMMA2, POLH, POP1, PP2-A11,
PP2-A12, PP2-A3, PP2-A8, PP2-B14, PP2A-2, PP2C5, PP2C74, PP2CA, PPa2, PPC4, PPI2, pPLAIIIbeta, PPOX, PR4, PRA1.A1, PRA1.B1, PRA1.B2, PRA1.B3, PRA7, PRE1, PRE5, PRF5, PRK, PRR1, PRR5,
PRS, PRXR1, PS1, PS2, PSAT1, PSBP-2, PSBR, PSBY, PSD3, PSEUDOSRKA, PSK3, PSKR1, PSRP3/2, PSS1, PSY1, PTB1, PTB2, PTF1, PTR3, PTR4, PTR5, PTR6, PUB29, PUB38, PUM10,
PUM12, PUM18, PUP12, PUP4, PUX4, PXY, PYD1, PYD4, PYL1, PYL11, PyrD, QRT2, QSOX1, QUL1, QWRF6, RAB18, RAB1A, RABA4B, RABA5E, RABA6b, RABC2A, RABE1b, RABG3d, RABH1e, RAC2,
RAC3, RAD23C, RALFL12, RALFL20, RALFL9, RAN3, RANGAP2, RAP2.4, RAP2.7, RAP2.9, RARE1, RAV1, RAV2, RBE, RBL, RBL1, RBL2, RBL3, RBP1, RCI2A, RCI3, RD19, RD21A, RDR1, RECQ4B,
RECQI1, REM1, REV, RFC3, RGE1, RGF2, RGF4, RGF9, RGL2, RGLG1, RGLG4, RGP1, RGP2, RGTA2, RGTB1, RGXT3, RH8, RHA3A, RHA3B, RHC1A, RHD3, RHS12, RHS14, RHS16, RING,
RIP2, RK3, RKD1, RKD3, RKL1, RLK, RLK902, RLP23, RLP29, RLP34, RLP38, RLP43, RLP44, RLP57, RMA1, RNS1, RNS3, ROC1, ROD1, ROPGEF1, ROPGEF2, ROPGEF3, ROPGEF6, ROPGEF8, ROT3,
ROXY2, RPA, RPF2, RPK1, RPL34, RPP4, RPS4, RR1, RR12, RR13, RR16, RR20, RR24, RSH2, RSH4, RSL1, RSR4, RTFL1, RTFL22, RTFL8, RTL2, RUP1, RUP2, RUS1, RWA1,
RXF12, RXW8, SADHU1-2, SADHU3-2, SADHU4-1, SAG20, SAG21, SAG29, SAH7, SAP, SAP18, SARD1, SAUR15, SAUR21, SAUR9, SBE2.2, SBP1, SBT4.12, SBT4.13, SBTI1.1, SCAR4, SCL8, SCO3, scpl23, scpl30,
scpl31, SCPL32, scpl48, SCRL21, SCRL26, SCRM2, SD2-5, SDG14, SDG35, SDR2, SDR3, SDR4, SDR5, SEC10, SEC14, SEC15B, SEN1, SERAT1;1, SETH6, SFP1, SFP2, SGP1, SGP2, SGR5, SHA1,
SHI, SHL1, SHM4, SHOC1, SIAR1, SIM, SIP1, SIP1;2, SIP2, SIP3, SIP4, SK12, SK32, SK42, SK5, SKD1, SKIP16, SKIP5, SKL1, SKP2A, SKP2B, sks11, SKS6, SLG1, SLOMO,
SLP2, SMAP1, SMB, SMZ, SNL2, SNRK2.5, SNX2a, SOB3, SOL1, SOM, SON1, SOUL-1, SP1L5, SPCH, SPL, SPL12, SPL14, SPL5, SPP, SPPL2, SPS1, SPS1F, SPS3F, SQE2, SQE3,
SQP2, SQS2, SR1, SRD2, SRF3, SRF8, SRFR1, SRG1, SRO2, SRO3, SRO5, SRP2, SSE1, SSL1, SSL4, SSN2, ST2A, STP1, STP12, STP14, STS, STY1, STY2, SUC1, SUC2,
SUC9, SUE4, SUFE2, SULTR2;1, SULTR3;1, SULTR3;2, SULTR3;4, SUMO3, SUN1, SUN2, SUS5, SUVH1, SVL2, SVL4, SVL5, SWC2, SWEET11, SWEET12, SWEET13, SWEET3, SWEET7, SWEET8, SWN, SYP111, SYP131,
SYP31, SYP61, SYTB, SYTD, TAA1, TAF11, TAS3b, TAT3, TBL20, TBL22, TBL34, TBL38, TBL41, TBL42, TBL43, TBL45, TCP1, TCP16, TCP17, TCP5, TCX2, TDP1, TEM1, TES, TET11,
TET4, TET7, TET9, TFL2, TGG3, TH7, THA1, TIF3H1, TIFY10B, TIP1;3, TIP2;3, TIP5;1, TLP-3, TLP1, TLP11, TLP18.3, TLP8, TMAC2, TOC120, TOC64-V, TOP1BETA, TPD1, TPK1, TPK4, TPP,
TPPB, TPPD, TPPF, TPPG, TPPJ, TPR12, TPR13, TPR15, TPR4, TPR7, TPS02, TPS04, TPS10, TPS11, TPS12, TPS2, TPS21, TPS4, TPX2, TRFL7, TRFL8, TRM12, TRM14, TRM18, TRM19,
TRM21, TRM28, TRM4, TRM5, TRN2, TRP1, TRX3, TRX5, TRY, TSA1, TSD2, TT10, TT5, TT7, TTA1, TTL, TTL2, TTL3, TTL4, TTN5, TUA2, TUA4, TUA6, TUB1, TUB2,
TUB8, Tudor2, TYRDC, U2AF35B, UBC12, UBC16, UBC17, UBC19, UBC22, UBC27, UBC5, UBP1, UBP11, UBP17, UBP1B, UBP4, UBQ10, UBQ9, UCN, UCNL, UGE1, UGE5, UGT71B1, UGT73B2, UGT76C1,
UGT84A2, UGT84A3, UGT84B1, UGT85A1, UKL2, UKL3, ULT2, UMAMIT11, UMAMIT15, UMAMIT19, UMAMIT20, UMAMIT21, UMAMIT23, UMAMIT26, UMAMIT27, UMAMIT31, UMAMIT33, UMAMIT36, UMAMIT40, UMAMIT43-psi, UMAMIT44, UMAMIT8, UNE17, UNE18, UNE5,
UNE7, UNE9, UPL6, UREF, USPL1, UTR2, UVI4-LIKE, UVR8, UXS5, VAMP714, VAP27-1, VAR3, VEL1, VIP1, VIP4, VIT1, VLN2, VLN4, VLN5, VND1, VOZ1, VPS11, VPS2.2, VPS24.2, VPS34,
VRN1, VTE1, VTE5, WAKL1, WAKL3, WAKL5, WAKL6, WAT1, WAVE5, WAVH1, WAVH2, WDR5b, WEB1, WES1, WIN1, WIP4, WIT2, WOX11, WOX13, WOX4, WOX8, WPP2, WPP3, WRI1, WRI4,
WRKY11, WRKY13, WRKY17, WRKY2, WRKY21, WRKY27, WRKY29, WRKY3, WRKY31, WRKY33, WRKY35, WRKY39, WRKY47, WRKY55, WRKY58, WRKY6, WRKY60, WRKY7, WRKY75, WRR4, WTF9, WUS, WVD2, XBAT35, XGD1,
XIA, XIH, XLG3, XND1, XPB1, XRI1, XSP1, XTH11, XTH26, XTH28, XTH29, XTH31, XTH32, XYL1, XYL4, YAB3, YSL2, YSL5, YSL6, YUC1, YUC2, YUC5, YUC6, YUC8, ZAR1,
ZAT, ZAT6, ZF1, ZF14, ZF2, ZFHD1, ZFN2, ZFP3, ZIF1, ZIP4, ZPR3, ZW18, ZW2
